Organism: Homo sapiens
Source: Harmonizome dataset PFOCR Pathway Figure Associations 2023
Set type: pathway

Genes (9):
- BTK (Bruton tyrosine kinase)
- FADD (Fas associated via death domain)
- IRF3 (interferon regulatory factor 3)
- IRF7 (interferon regulatory factor 7)
- MAL (mal, T cell differentiation protein (MAL blood group))
- TBK1 (TANK binding kinase 1)
- TLR4 (toll like receptor 4)
- TRAF3 (TNF receptor associated factor 3)
- TRAF6 (TNF receptor associated factor 6)

Gene list: PMC2846156__F3
Therapeutic Targeting of Toll-Like Receptors for Infectious and Inflammatory Diseases and Cancer (Pathway Figure Optical Character Recognition, )
Study: PMC2846156
Link: https://pfocr.wikipathways.org/figures/PMC2846156__F3.html
